# positive regulation of nuclear cell cycle DNA replication

Organism: Homo sapiens
Source: Gene Ontology annotations
Aspect: biological process
Evidence codes: IBA biological aspect of ancestor; IEA electronic annotation; IMP mutant phenotype; ISS sequence or structural similarity

Any process that activates or increases the frequency, rate or extent of the DNA-dependent DNA replication that occurs in the nucleus of eukaryotic organisms as part of the cell cycle.

Genes annotated directly (6):
- ATRX (ATRX chromatin remodeler): involved in, ISS; IEA
- CDC7 (cell division cycle 7): involved in, IMP PMID:15668232
- DBF4 (DBF4-CDC7 kinase regulatory subunit): involved in, IBA
- DBF4B (DBF4B-CDC7 kinase regulatory subunit): involved in, IMP PMID:15668232; IBA
- INO80 (INO80 complex ATPase subunit): involved in, IMP PMID:20237820
- WIZ (WIZ zinc finger): involved in, IMP PMID:23545495

Identifier: GO:0010571
Synonyms: positive regulation of DNA replication involved in S phase; positive regulation of DNA replication involved in S-phase
Parent terms: is a regulation of nuclear cell cycle DNA replication; is a positive regulation of cell cycle process; is a positive regulation of DNA-templated DNA replication
Regulates: positively regulates nuclear DNA replication
